Gene set: mitotic spindle checkpoint
Species: Homo sapiens
Database: Harmonizome dataset GO Biological Process Annotations 2015
Description: A mitotic cell cycle checkpoint that originates from the spindle and delays the metaphase/anaphase transition of a mitotic nuclear division until the spindle is correctly assembled and oriented, the completion of anaphase until chromosomes are attached to the spindle, or mitotic exit and cytokinesis when the spindle does not form. (Gene Ontology, GO_0071174)
Link: http://amigo.geneontology.org/amigo/term/GO:0071174
Set type: biological process

Genes (34):
CDC16, PLK1, CSNK2A1, ANAPC2, UBE2D1, BUB1, ANAPC5, TTK, TEX14, BUB1B, CDC27, UBE2C, TPR, KLHL22, MAD1L1, UBE2E1, ANAPC10, ANAPC1, ATM, CDC23, ZNF207, APC, CENPF, CDC20, CSNK2A2,
ANAPC4, ANAPC11, ANAPC7, STIL, BUB3, CDC26, MAD2L1, PSMG2, MAD2L2
